regulation of Ral protein signal transduction
Rattus norvegicus, Gene Ontology annotations

Any process that modulates the frequency, rate or extent of Ral protein signal transduction.

Identifier: GO:0032485
Parent terms: is a regulation of small GTPase mediated signal transduction
Regulates: regulates Ral protein signal transduction
Aspect: biological process
Evidence codes: IBA biological aspect of ancestor; ISO sequence orthology

Genes annotated directly (2):
- Ralgps1 (Ral GEF with PH domain and SH3 binding motif 1): involved in, IBA; ISO
- Rgl2 (ral guanine nucleotide dissociation stimulator like 2): acts upstream of or within, ISO
